# URACIL MUSTARD

Organism: Homo sapiens
Source: DSigDB
Evidence: approved drug, ChEMBL activity

Targets (1):
- VDR (vitamin D receptor): Potency 17782.8 nM
